microRNA set: CTD-2591A6.2
Species: Homo sapiens
Database: miEAA, NPInter mature

microRNAs (1):
- hsa-miR-106a-3p
